negative regulation of cardiocyte differentiation
Canis lupus familiaris, Gene Ontology annotations

Any process that stops, prevents or reduces the frequency, rate or extent of cardiocyte differentiation.

Identifier: GO:1905208
Synonyms: down regulation of cardiac cell differentiation; down regulation of cardiocyte differentiation; down regulation of heart cell differentiation; down-regulation of cardiac cell differentiation; down-regulation of cardiocyte differentiation; down-regulation of heart cell differentiation
Parent terms: is a negative regulation of cell differentiation; is a negative regulation of multicellular organismal process; is a regulation of cardiocyte differentiation
Regulates: negatively regulates cardiocyte differentiation
Child terms with annotated genes: negative regulation of cardioblast differentiation (1); negative regulation of cardiac muscle cell differentiation (3)
Aspect: biological process
Evidence codes: IEA electronic annotation

Genes annotated directly (1):
- EGFR (epidermal growth factor receptor): involved in, IEA

Further genes annotated to more specific terms (4):
SMAD4 DKK1 FRS2 PRICKLE1
